neurodevelopmental disorder with seizures and impaired intellectual and language development
Homo sapiens, Rat Genome Database disease ontology annotations

An autosomal recessive intellectual developmental disorder that is characterized by intellectual disability, developmental delay, seizures, hypotonia, microcephaly, and dysmorphic features and that has material basis in homozygous or compound heterozygous mutation in the JKAMP gene on chromosome 14q23.

Identifier: DOID:0051071
Parent terms: is a autosomal recessive intellectual developmental disorder
Evidence codes: IAGP association of genotype and phenotype

Genes annotated directly (1):
- JKAMP (JNK1/MAPK8 associated membrane protein): IAGP from OMIM
